detoxification of inorganic compound
Caenorhabditis elegans, Gene Ontology annotations

Any process that reduces or removes the toxicity of inorganic compounds. These include transport of such compounds away from sensitive areas and to compartments or complexes whose purpose is sequestration of inorganic compounds.

Identifier: GO:0061687
Parent terms: is a detoxification
Child terms with annotated genes: detoxification of copper ion (2); detoxification of zinc ion (2); detoxification of mercury ion (1); detoxification of cadmium ion (2); cellular detoxification of metal ion (2)
Aspect: biological process
Evidence codes: IDA direct assay

Genes annotated directly (1):
- gsto-1 (Glutathione transferase omega-1): involved in, IDA PMID:17901115

Further genes annotated to more specific terms (3):
pcs-1, cdf-1, hmt-1
